# GO0003785 actin monomer binding

Organism: Mus musculus
Source: miEAA, miRWalk GO mature

microRNAs (4):
mmu-miR-145a-5p mmu-miR-124-3p mmu-miR-143-3p mmu-miR-24-3p
